Disease: cone dystrophy with supernormal rod responses
Species: Xenopus laevis
Database: Alliance of Genome Resources disease annotations
Description: A cone dystrophy that is characterized by onset in the first or second decade of life of very marked photophobia, myopia, reduced color vision along the red-green axis with relatively preserved tritan discrimination, and central scotomata with peripheral widespread sensitivity loss predominating in the superior visual field and that has material basis in homozygous or compound heterozygous mutation in the KCNV2 gene on chromosome 9p24.
Identifier: DOID:0081022
Synonyms: CDSRR; cone dystrophy with night blindness and supernormal rod responses, KCNV2-related; cone dystrophy with supernormal rod electroretinogram; KCNV2-related condition; KCNV2-RELATED DISORDERS; RCD3B
Parent terms: is a autosomal recessive disease; is a cone dystrophy
Evidence codes: IEA electronic annotation

Associated genes (2):
- kcnv2.L (potassium channel, voltage gated modifier subfamily V, member 2 L homeolog): implicated via orthology, IEA based on KCNV2 (Hsa)
- kcnv2.S (potassium channel, voltage gated modifier subfamily V, member 2 S homeolog): implicated via orthology, IEA based on KCNV2 (Hsa)
